Organism: Rattus norvegicus
Source: Rat Genome Database disease ontology annotations
Evidence codes: ISO sequence orthology

Genes annotated directly (1):
- Lgi1 (leucine-rich, glioma inactivated 1): ISO from OMIM; ISO from ClinVar PMID:25741868

Disease: developmental and epileptic encephalopathy 121
A developmental and epileptic encephalopathy that is characterized by neonatal- or infantile-onset epilepsy, global developmental delay or intellectual disability, and death in infancy, childhood, or early adulthood and that has material basis in homozygous mutation in the LGI1 gene on chromosome 10q23.
Identifier: DOID:0051090
Synonyms: DEE121
Parent terms: is a autosomal recessive disease; is a developmental and epileptic encephalopathy
